Organism: Homo sapiens
Source: Gene Ontology annotations
Aspect: biological process
Evidence codes: IBA biological aspect of ancestor; IDA direct assay; IEA electronic annotation; IMP mutant phenotype; TAS traceable author statement

Genes annotated directly (7):
- GALE (UDP-galactose-4-epimerase): involved in, IEA
- GALT (galactose-1-phosphate uridylyltransferase): involved in, TAS PMID:1427861; IDA PMID:27005423; IEA
- GALK2 (galactokinase 2): involved in, IEA; IBA
- SLC35A2 (solute carrier family 35 member A2): involved in, TAS PMID:9010752
- GALK1 (galactokinase 1): involved in, IMP PMID:15024738; IEA; IBA
- CHST1 (carbohydrate sulfotransferase 1): involved in, IDA PMID:10330415
- GALM: involved in, IDA PMID:12753898; IEA

Further genes annotated to more specific terms (5):
GLB1, GLB1L3, GLB1L2, GLB1L, PGM1

GO term: galactose metabolic process
The chemical reactions and pathways involving galactose, the aldohexose galacto-hexose. D-galactose is widely distributed in combined form in plants, animals and microorganisms as a constituent of oligo- and polysaccharides; it also occurs in galactolipids and as its glucoside in lactose and melibiose.
Identifier: GO:0006012
Synonyms: galactose metabolism
Parent terms: is a hexose metabolic process
Child terms with annotated genes: galactose catabolic process (9)
